primary pulmonary hypertension
Homo sapiens, Alliance of Genome Resources disease annotations

A chronic pulmonary heart disease characterized by an increase of blood pressure in the pulmonary artery, pulmonary vein, or pulmonary capillaries, among others, has symptoms shortness of breath, dizziness, fainting, leg swelling.

Identifier: DOID:14557
Synonyms: familial primary pulmonary hypertension; heritable pulmonary arterial hypertension; idiopathic and/or familial pulmonary arterial hypertension; idiopathic pulmonary arterial hypertension; idiopathic pulmonary hypertension; idiopathic pulmonary hypertensions
Parent terms: is a digenic disease; is a chronic pulmonary heart disease; is a pulmonary hypertension
Evidence codes: IAGP association of genotype and phenotype; IDA direct assay; IEA electronic annotation; IEP expression pattern

Associated genes (16):
- ADORA2A (adenosine A2a receptor): implicated via orthology, IEA based on Adora2a (Mmu)
- BMPR2 (bone morphogenetic protein receptor type 2): implicated via orthology, IEA based on Bmpr2 (Mmu) | implicated, IAGP
- FBXO32 (F-box protein 32): marker, IEP PMID:23972212
- FGFR2 (fibroblast growth factor receptor 2): marker, IEP PMID:29722558
- ID1 (inhibitor of DNA binding 1): marker, IEP PMID:20522807
- MFN1 (mitofusin 1): marker, IEP PMID:23972212
- MFN2 (mitofusin 2): marker, IEP PMID:23972212
- MIR23A (microRNA 23a): marker, IEP PMID:25815108
- PPARG (peroxisome proliferator activated receptor gamma): implicated via orthology, IEA based on Pparg (Mmu)
- PTGIS (prostaglandin I2 synthase): implicated, IAGP PMID:32236489
- RYR1 (ryanodine receptor 1): implicated, IDA PMID:23972212
- SMAD9 (SMAD family member 9): implicated via orthology, IEA based on Smad9 (Mmu) | implicated, IAGP
- SOX17 (SRY-box transcription factor 17): marker, IEP PMID:36919784 | implicated, IAGP
- TNFSF4 (TNF superfamily member 4): implicated via orthology, IEA based on Tnfsf4 (Mmu)
- TRIM63 (tripartite motif containing 63): marker, IEP PMID:23972212
- VIP (vasoactive intestinal peptide): implicated via orthology, IEA based on Vip (Mmu)

Associated genes: implicated, IAGP (4):
CAV1, KCNK3, ATP13A3, CAPNS1
